# TPD52

Organism: Homo sapiens
Source: miEAA, miRTarBase mature

microRNAs (45):
- hsa-miR-522-3p
- hsa-miR-379-5p
- hsa-miR-4473
- hsa-miR-4429
- hsa-miR-3121-3p
- hsa-miR-4490
- hsa-miR-6834-5p
- hsa-miR-320b
- hsa-miR-636
- hsa-miR-6734-5p
- hsa-miR-6721-5p
- hsa-miR-5692a
- hsa-miR-4282
- hsa-miR-1226-5p
- hsa-miR-139-5p
- hsa-miR-4650-3p
- hsa-miR-9-3p
- hsa-miR-224-3p
- hsa-miR-4503
- hsa-miR-6792-5p
- hsa-miR-3650
- hsa-miR-5680
- hsa-miR-224-5p
- hsa-miR-3529-5p
- hsa-miR-6835-3p
- hsa-miR-103a-3p
- hsa-miR-302c-3p
- hsa-miR-4694-3p
- hsa-miR-15b-5p
- hsa-miR-155-5p
- hsa-miR-4451
- hsa-miR-410-3p
- hsa-miR-34a-5p
- hsa-miR-4760-3p
- hsa-miR-320a-3p
- hsa-miR-218-5p
- hsa-miR-7856-5p
- hsa-miR-320c
- hsa-miR-4774-5p
- hsa-miR-4311
- hsa-miR-520f-3p
- hsa-miR-6804-5p
- hsa-miR-505-3p
- hsa-miR-320d
- hsa-miR-512-3p
